Compound: dihydroergotamine
Species: Homo sapiens
Database: Probes & Drugs

Targets (55):
- ABCB11 (ATP binding cassette subfamily B member 11): biochemical pActivity 4.55
- ADRA1A (adrenoceptor alpha 1A): agonist; biochemical pActivity 7.55
- ADRA1B (adrenoceptor alpha 1B): agonist; biochemical pActivity 7.55
- ADRA1D (adrenoceptor alpha 1D): agonist; biochemical pActivity 7.55
- ADRA2A (adrenoceptor alpha 2A): agonist; biochemical pActivity 7.84
- ADRA2B (adrenoceptor alpha 2B): agonist; biochemical pActivity 7.84
- ADRA2C (adrenoceptor alpha 2C): agonist; biochemical pActivity 7.84
- ADRB2 (adrenoceptor beta 2): biochemical pActivity 4.92; cellular pActivity 5.55
- ADRB3 (adrenoceptor beta 3): agonist; biochemical pActivity 6.58
- APLNR (apelin receptor): cellular pActivity 5.66
- BLM (BLM RecQ like helicase): biochemical pActivity 4.4
- CCKBR (cholecystokinin B receptor): biochemical pActivity 4.64
- CYP3A4 (cytochrome P450 family 3 subfamily A member 4): biochemical pActivity 5.52; cellular pActivity 5.3
- DRD1 (dopamine receptor D1): biochemical pActivity 5.26; cellular pActivity 5.92
- DRD2 (dopamine receptor D2): agonist; biochemical pActivity 7.3; cellular pActivity 8.29
- DRD3 (dopamine receptor D3): agonist; biochemical pActivity 7.36; cellular pActivity 8.5
- DRD4 (dopamine receptor D4): agonist; biochemical pActivity 7.48
- DRD5 (dopamine receptor D5): biochemical pActivity 5.53
- FFAR4 (free fatty acid receptor 4): cellular pActivity 5.59
- GHSR (growth hormone secretagogue receptor): biochemical pActivity 5.36
- GLP1R (glucagon like peptide 1 receptor): cellular pActivity 5.62
- GMNN (geminin DNA replication inhibitor): biochemical pActivity 4.8
- GPR119 (G protein-coupled receptor 119): cellular pActivity 5.72
- HRH1 (histamine receptor H1): biochemical pActivity 4.89
- HRH2 (histamine receptor H2): biochemical pActivity 6.59; cellular pActivity 6.21
- HTR1A (5-hydroxytryptamine receptor 1A): agonist; biochemical pActivity 7.66; cellular pActivity 6.85
- HTR1B (5-hydroxytryptamine receptor 1B): agonist; biochemical pActivity 8.6
- HTR1D (5-hydroxytryptamine receptor 1D): agonist; biochemical pActivity 9.55; drug target
- HTR1E (5-hydroxytryptamine receptor 1E): agonist; biochemical pActivity 5.6
- HTR1F (5-hydroxytryptamine receptor 1F): agonist; biochemical pActivity 6.85
- HTR2A (5-hydroxytryptamine receptor 2A): agonist; biochemical pActivity 7.39; cellular pActivity 8.1
- HTR2B (5-hydroxytryptamine receptor 2B): agonist; biochemical pActivity 7.35; cellular pActivity 8.17
- HTR2C (5-hydroxytryptamine receptor 2C): agonist; biochemical pActivity 6.48; cellular pActivity 7.19
- HTR4 (5-hydroxytryptamine receptor 4): agonist; biochemical pActivity 6.42
- HTR5A (5-hydroxytryptamine receptor 5A): biochemical pActivity 7.5
- HTR6 (5-hydroxytryptamine receptor 6): antagonist; biochemical pActivity 6.65; cellular pActivity 8.66
- HTR7 (5-hydroxytryptamine receptor 7): antagonist; biochemical pActivity 8.0
- KCNH2 (potassium voltage-gated channel subfamily H member 2): biochemical pActivity 5.0
- KMT2A (lysine methyltransferase 2A): biochemical pActivity 4.4
- LMNA (lamin A/C): biochemical pActivity 6.85
- MAPT (microtubule associated protein tau): biochemical pActivity 4.9
- MEN1 (menin 1): biochemical pActivity 4.4
- NFO: biochemical pActivity 5.05
- NPSR1 (neuropeptide S receptor 1): biochemical pActivity 5.0
- OPRM1 (opioid receptor mu 1): biochemical pActivity 6.81
- PDE4D (phosphodiesterase 4D): biochemical pActivity 5.17
- PMP22 (peripheral myelin protein 22): biochemical pActivity 4.47
- PTPN11 (protein tyrosine phosphatase non-receptor type 11): biochemical pActivity 4.25
- SIGMAR1 (sigma receptor chaperone 1): biochemical pActivity 6.22
- SLC22A2 (solute carrier family 22 member 2): cellular pActivity 4.3
- SLC47A1 (solute carrier family 47 member 1): cellular pActivity 5.55
- SLC47A2 (solute carrier family 47 member 2): cellular pActivity 4.9
- SMN1 (survival of motor neuron 1, telomeric): biochemical pActivity 6.05
- TBXA2R (thromboxane A2 receptor): biochemical pActivity 4.86
- TMEM97 (transmembrane protein 97): biochemical pActivity 5.55
